# leukocyte activation involved in immune response

Organism: Bos taurus
Source: Gene Ontology annotations
Aspect: biological process
Evidence codes: IEA electronic annotation

A change in morphology and behavior of a leukocyte resulting from exposure to a specific antigen, mitogen, cytokine, cellular ligand, or soluble factor, leading to the initiation or perpetuation of an immune response.

Genes annotated directly: involved in, IEA (6):
A0AAA9SGM6, CRACR2A, IL2, RAB37, RAB44, SYK

Further genes annotated to more specific terms (105):
- CD19 (CD19 molecule)
- MYB (MYB proto-oncogene, transcription factor)
- IFNAG (interferon alpha G)
- GRN (granulin precursor)
- LBP (lipopolysaccharide binding protein)
- STXBP3 (syntaxin binding protein 3)
- LOC112445660 (interferon tau-1)
- LOC783912 (interferon alpha-H)
- ST3GAL1 (ST3 beta-galactoside alpha-2,3-sialyltransferase 1)
- IFNT3 (interferon tau-3)
- NOTCH2 (notch receptor 2)
- NKG7 (natural killer cell granule protein 7)
- RNF168 (ring finger protein 168)
- CORO1A (coronin 1A)
- NR4A3 (nuclear receptor subfamily 4 group A member 3)
- IL10 (interleukin 10)
- KIT (KIT proto-oncogene, receptor tyrosine kinase)
- CHGA (chromogranin A)
- IL6 (interleukin 6)
- IFNK (interferon kappa)
- IFNAH (interferon alpha H)
- NMI (N-myc and STAT interactor)
- PHF14 (PHD finger protein 14)
- IL21 (interleukin 21)
- DOCK2 (dedicator of cytokinesis 2)
- GNAI1 (G protein subunit alpha i1)
- IFNB3 (interferon, beta 3)
- SEMA4A (semaphorin 4A)
- LFNG (LFNG O-fucosylpeptide 3-beta-N-acetylglucosaminyltransferase)
- DYSF (dysferlin)
- VAMP7 (vesicle associated membrane protein 7)
- CX3CR1 (C-X3-C motif chemokine receptor 1)
- GRP (gastrin releasing peptide)
- GNAQ (G protein subunit alpha q)
- PTK2B (protein tyrosine kinase 2 beta)
- IRF8 (interferon regulatory factor 8)
- EOMES (eomesodermin)
- IFN-TAU (interferon-tau-like)
- STXBP2 (syntaxin binding protein 2)
- IFNAD (interferon-alpha-D)
- GPR15LG (G protein-coupled receptor 15 ligand)
- FCER1G (Fc epsilon receptor Ig)
- IFN-tau-c1 (interferon tau c1)
- IFI35 (interferon induced protein 35)
- S100A13 (S100 calcium binding protein A13)
- STX11 (syntaxin 11)
- IFNB2
- TNFSF18 (TNF superfamily member 18)
- SBNO2 (strawberry notch homolog 2)
- PYCARD (PYD and CARD domain containing)
- DOCK10 (dedicator of cytokinesis 10)
- NBN (nibrin)
- POU2AF1 (POU class 2 homeobox associating factor 1)
- CD180 (CD180 molecule)
- A0A3Q1LPD3
- IFNW1 (interferon, omega 1)
- MFNG (MFNG O-fucosylpeptide 3-beta-N-acetylglucosaminyltransferase)
- NFKBIZ (NFKB inhibitor zeta)
- BATF (basic leucine zipper ATF-like transcription factor)
- DNASE1 (deoxyribonuclease 1)
- LOC514978 (lipopolysaccharide-binding protein)
- SCN11A (sodium voltage-gated channel alpha subunit 11)
- STAT3 (signal transducer and activator of transcription 3)
- PLCG2 (phospholipase C gamma 2)
- LOC523244 (interferon alpha-B-like)
- IFNG (interferon gamma)
- ENPP3 (ectonucleotide pyrophosphatase/phosphodiesterase 3)
- LOC781948 (interferon omega-1)
- ITGAL (integrin subunit alpha L)
- LOC618947 (interferon alpha-B-like)
- CCL3 (chemokine (C-C motif) ligand 3)
- IRF4 (interferon regulatory factor 4)
- HMGB1 (high mobility group box 1)
- IFNAA (interferon alpha-A)
- KMT2A (lysine methyltransferase 2A)
- INFAF (interferon alpha F)
- F2RL1 (F2R like trypsin receptor 1)
- TBX21 (T-box transcription factor 21)
- IFNT2 (interferon tau)
- LOC523509 (interferon omega-1)
- IFNB1 (interferon, beta 1, fibroblast)
- TMEM98 (transmembrane protein 98)
- GPR183 (G protein-coupled receptor 183)
- P07348
- DNASE1L3 (deoxyribonuclease 1L3)
- CD244 (CD244 molecule)
- LOC132345931 (interferon alpha-H-like)
- RNF8 (ring finger protein 8)
- LY9 (lymphocyte antigen 9)
- TYROBP (transmembrane immune signaling adaptor TYROBP)
- CD74 (CD74 molecule)
- IFNAB (interferon-alpha-B)
- CLNK (cytokine dependent hematopoietic cell linker)
- VAMP8 (vesicle associated membrane protein 8)
- DLL1 (delta like canonical Notch ligand 1)
- S100A12 (S100 calcium binding protein A12)
- EXOSC3 (exosome component 3)
- TREM2 (triggering receptor expressed on myeloid cells 2)
- LOC112447878 (interferon beta-3)
- LOC784525 (interferon beta-2)
- MTOR (mechanistic target of rapamycin kinase)
- IFNAC (IFN-alpha C)
- PLXNA1 (plexin A1)
- IFNE (interferon epsilon)
- SEMA6D (semaphorin 6D)

Identifier: GO:0002366
Parent terms: is a cell activation involved in immune response; is a leukocyte activation
Child terms with annotated genes: myeloid cell activation involved in immune response (34); basophil activation involved in immune response (1); macrophage activation involved in immune response (12); lymphocyte activation involved in immune response (75)
